deoxyribonucleotide catabolic process
Mus musculus, Gene Ontology annotations

The chemical reactions and pathways resulting in the breakdown of a deoxyribonucleotide, a compound consisting of deoxyribonucleoside (a base linked to a deoxyribose sugar) esterified with a phosphate group at either the 3' or 5'-hydroxyl group of the sugar.

Identifier: GO:0009264
Synonyms: deoxyribonucleotide breakdown; deoxyribonucleotide catabolism; deoxyribonucleotide degradation
Parent terms: is a catabolic process; is a deoxyribonucleotide metabolic process
Aspect: biological process
Evidence codes: IDA direct assay; IEA electronic annotation; ISO sequence orthology; ISS sequence or structural similarity

Genes annotated directly (4):
- Dera (deoxyribose-phosphate aldolase): involved in, IEA
- Nt5c (5',3'-nucleotidase, cytosolic): acts upstream of or within, IDA PMID:10681516 | involved in, IEA
- Nt5m (5',3'-nucleotidase, mitochondrial): involved in, IEA
- Samhd1 (SAM domain and HD domain, 1): involved in, ISS; IEA; ISO
